Organism: Homo sapiens
Source: Gene Ontology annotations
Aspect: molecular function
Evidence codes: EXP inferred from experiment; IDA direct assay; IEA electronic annotation; TAS traceable author statement

Genes annotated directly (3):
- APEH (acylaminoacyl-peptide hydrolase): enables, EXP PMID:10719179; IDA PMID:17241160; EXP PMID:1740429; EXP PMID:2006156; 1 more
- UCHL1 (ubiquitin C-terminal hydrolase L1): enables, IDA PMID:9521656
- GGH (gamma-glutamyl hydrolase): enables, TAS PMID:8816764; IEA

Further genes annotated to more specific terms (12):
ASRGL1, TRHDE, GGTLC1, GGT6, PGPEP1, GGT3P, GGT7, GGTLC3, GGT5, GGTLC2, GGT1, BACE1

GO term: omega peptidase activity
Catalysis of the cleavage of non-standard peptide bonds releasing substituted amino acids such as pyroglutamate or cleave isopeptide bonds, such as many deubiquitinating enzymes.
Identifier: GO:0008242
Parent terms: is a peptidase activity
Child terms with annotated genes: leukotriene-C(4) hydrolase activity (2); beta-aspartyl-peptidase activity (2); pyroglutamyl-peptidase activity (2); gamma-glutamyl-peptidase activity (1); glutathione gamma-glutamate hydrolase (8)
